Organism: Homo sapiens
Source: Harmonizome dataset PFOCR Pathway Figure Associations 2023
Set type: pathway

Genes (7):
GLI1, GLI2, GLI3, PTCH1, SMO, SPOP, SUFU

Gene list: PMC2725943__F7
A model of mammalian Hh signaling (Pathway Figure Optical Character Recognition, )
Study: PMC2725943
Link: https://pfocr.wikipathways.org/figures/PMC2725943__F7.html
